GO term: siderophore-iron import into cell
Species: Nakaseomyces glabratus CBS 138
Database: Gene Ontology annotations
Description: A process in which iron (Fe3+) is solubilized by ferric iron-specific chelators, known as siderophores is imported into the cell by transmembrane transport or endocytosis.
Identifier: GO:0033214
Synonyms: iron assimilation by chelation and transport
Parent terms: is a import into cell; is a siderophore-dependent iron import pathway; is a iron coordination entity transport
Aspect: biological process
Evidence codes: IEA electronic annotation

Genes annotated directly (1):
- SIT1: acts upstream of or within, IEA
